# decreased brain weight

Organism: Rattus norvegicus
Source: Rat Genome Database, Mammalian Phenotype annotations

lower than average weight of the brain

Genes whose perturbation gives this phenotype (5):
- Bckdk (branched chain ketoacid dehydrogenase kinase): PMID:27472223
- Bscl2 (BSCL2 lipid droplet biogenesis associated, seipin): PMID:25934999
- Mecp2 (methyl CpG binding protein 2): PMID:27329765
- Ngly1 (N-glycanase 1): PMID:32259258
- Pclo (piccolo (presynaptic cytomatrix protein)): PMID:31074746

Identifier: MP:0002175
Synonyms: low brain weight; reduced brain weight
Parent terms: is a decreased brain size; is a abnormal brain weight
